WP473 GPCRs Class A Rhodopsin like
Rattus norvegicus, miEAA, miRWalk Pathways mature

microRNAs (3):
rno-miR-150-5p, rno-miR-290, rno-miR-342-3p
